Set: cofactor transport (GO:0051181)
Species: Caenorhabditis elegans
Database: WormEnrichr library GO Biological Process GeneRIF Predicted zscore
Set type: genes predicted for the term from their co-expression with genes already linked to it

Genes (200):
rps-18, rpl-9, mct-3, rpl-18, spin-1, bckd-1B, hsp-60, mans-2, mca-3, mrps-30, gly-5, nkb-3, catp-7, ampd-1, itx-1, dlat-1, rpl-13A, ears-1, ctps-1, pde-4, atp-1, cars-1, aqp-7, vha-11, gei-1,
rps-20, sec-23, rps-10, cdap-2, maph-1.1, gmps-1, bar-1, gdh-1, drh-2, chc-1, R07E3.1, B0546.3, gcy-12, ads-1, rpl-24, unc-11, erm-1, elo-3, zyx-1, kdin-1, haf-4, lev-11, rack-1, hpo-34, pph-5,
eif-3.I, gsy-1, Y37E3.17, rde-12, trak-1, eat-17, azin-1, fkb-6, mxl-3, zig-11, tpi-1, wars-1, unc-116, rps-7, pde-6, cct-3, sec-16A.1, ZK121.2, rps-6, let-630, tald-1, haf-9, Y41D4A.4, sec-24.1, rpl-8,
vha-6, rpl-5, rig-6, copd-1, gpdh-3, klf-1, rme-1, eef-2, mars-1, spig-11, nuo-5, pept-3, mop-25.1, rpsa-1, C32F10.8, R148.3, nkb-1, ptpn-22, eif-2alpha, adt-2, hxk-2, C23H3.2, men-1, abcf-3, kcc-2,
bre-3, Y32F6A.4, F46H5.7, dlst-1, copa-1, rps-5, copb-2, K02F3.2, ahcy-1, tars-1, rplp-0, phb-1, fce-1, Y54F10AM.8, copg-1, epg-3, tax-6, mccc-1, K02D10.1, ncr-1, gyg-1, rpl-19, akap-1, egl-8, hsp-6,
alh-6, tufm-1, rps-3A, aco-2, ogdh-1, cpna-1, rpl-6, lim-9, tyr-6, nep-2, rpl-7, rpl-21, nhr-27, gfm-1, cnt-1, hsp-1, pdhb-1, eelo-2, clh-1, rps-4, pitr-1, egl-4, rpl-13, kcc-1, cra-1,
F59E12.16, let-754, ptr-21, ceh-18, ola-1, F25B5.3, mct-4, rpl-15, ipgm-1, rpl-14, nsun-2, rpl-17, rps-14, rskn-2, ncs-2, cox-15, strt-10, Y69A2AR.18, atn-1, ivd-1, R31.2, pyc-1, copb-1, F07A11.4, rpl-3,
T08B1.1, nhx-8, tsn-1, trpp-8, F46B6.6, eat-6, rpl-4, saeg-1, C18B2.5, lec-1, klp-4, nep-22, B0303.11, bcat-1, Y92H12A.2, mma-1, pld-1, rps-3, agef-1, pes-7, glt-1, cct-7, rps-11, spl-1, imph-1
